desmosome organization
Homo sapiens, Harmonizome dataset GO Biological Process Annotations 2015

A process that is carried out at the cellular level which results in the assembly, arrangement of constituent parts, or disassembly of a desmosome. A desmosome is a patch-like intercellular junction found in vertebrate tissues, consisting of parallel zones of two cell membranes, separated by an space of 25-35 nm, and having dense fibrillar plaques in the subjacent cytoplasm. (Gene Ontology, GO_0002934)

Link: http://amigo.geneontology.org/amigo/term/GO:0002934
Set type: biological process

Genes (9):
- DSG2 (desmoglein 2)
- DSP (desmoplakin)
- JUP (junction plakoglobin)
- NECTIN1 (nectin cell adhesion molecule 1)
- PERP (p53 apoptosis effector related to PMP22)
- PKP2 (plakophilin 2)
- PKP3 (plakophilin 3)
- PRKCA (protein kinase C alpha)
- SNAI2 (snail family transcriptional repressor 2)
